Organism: Candida dubliniensis CD36
Source: Gene Ontology annotations
Aspect: biological process
Evidence codes: IEA electronic annotation

Genes annotated directly (1):
- CDC10 (septin): acts upstream of or within, IEA

GO term: spore membrane bending pathway
The process in which a bending force is generated in the prospore membrane to form the characteristic curved shape of the prospore.
Identifier: GO:0070583
Synonyms: ascospore-type prospore membrane bending; forespore membrane bending; FSM bending
Parent terms: is a membrane organization; is a meiotic cell cycle process; part of ascospore-type prospore membrane formation
